# TG(20:3(5Z,8Z,11Z)/24:0/18:4(6Z,9Z,12Z,15Z))

Organism: Homo sapiens
Source: Harmonizome dataset HMDB Metabolites of Enzymes
Set type: metabolite
Association: protein-metabolite associations by manual literature curation
Measurement: association by literature curation

Genes (34):
- MTTP (microsomal triglyceride transfer protein)
- PNPLA3 (patatin like domain 3, 1-acylglycerol-3-phosphate O-acyltransferase)
- LIPG (lipase G, endothelial type)
- PNLIP (pancreatic lipase)
- CETP (cholesteryl ester transfer protein)
- APOB (apolipoprotein B)
- CPT1A (carnitine palmitoyltransferase 1A)
- MOGAT2 (monoacylglycerol O-acyltransferase 2)
- LIPC (lipase C, hepatic type)
- CPT2 (carnitine palmitoyltransferase 2)
- LIPE (lipase E, hormone sensitive type)
- MOGAT1 (monoacylglycerol O-acyltransferase 1)
- PLB1 (phospholipase B1)
- PNLIPRP1 (pancreatic lipase related protein 1)
- PNPLA4 (patatin like domain 4, phospholipase and triacylglycerol lipase)
- MOGAT3 (monoacylglycerol O-acyltransferase 3)
- LIPF (lipase F, gastric type)
- LPL (lipoprotein lipase)
- P4HB (prolyl 4-hydroxylase subunit beta)
- APOA1 (apolipoprotein A1)
- CPT1B (carnitine palmitoyltransferase 1B)
- PNLIPRP2 (pancreatic lipase related protein 2 (gene/pseudogene))
- APOE (apolipoprotein E)
- CD36 (CD36 molecule (CD36 blood group))
- SLC27A1 (solute carrier family 27 member 1)
- LIPA (lipase A, lysosomal acid type)
- APOA4 (apolipoprotein A4)
- MGLL (monoglyceride lipase)
- DGAT1 (diacylglycerol O-acyltransferase 1)
- CEL (carboxyl ester lipase)
- DGAT2 (diacylglycerol O-acyltransferase 2)
- CES1 (carboxylesterase 1)
- APOC3 (apolipoprotein C3)
- APOA5 (apolipoprotein A5)

Link: http://www.hmdb.ca/metabolites/HMDB50989
